Organism: Mus musculus
Source: Alliance of Genome Resources curated wild-type expression
Aspect: anatomical structure

Genes expressed here (7):
- Hmx2 (H6 homeobox 2): (TS26, knock-in reporter) PMID:11748138; (TS21, knock-in reporter) PMID:11748138
- Dll1 (delta like canonical Notch ligand 1): (TS24, knock-in reporter) PMID:10473135; (TS20, knock-in reporter) PMID:10473135
- Usp8 (ubiquitin specific peptidase 8): (TS20, immunohistochemistry) PMID:20633544
- Aqp2 (aquaporin 2): (TS26, immunohistochemistry) PMID:11081612
- Rdh10 (retinol dehydrogenase 10 (all-trans)): (TS26, RNA in situ) PMID:18399539
- Jag1 (jagged 1): (TS20, RNA in situ) PMID:10473135
- Fut4 (fucosyltransferase 4): (TS22, immunohistochemistry) PMID:8593669

Structure: endolymphatic sac epithelium
Identifier: EMAPA:17595
Parent terms: is a inner ear epithelium; part of endolymphatic sac
